# psmd9

Organism: Homo sapiens
Source: Harmonizome dataset GeneRIF Biological Term Annotations
Set type: biological term
Association: gene-biological term associations from literature-supported statements describing functions of genes
Measurement: association by literature curation

proteasome (prosome, macropain) 26S subunit, non-ATPase, 9. The 26S proteasome is a multicatalytic proteinase complex with a highly ordered structure composed of 2 complexes, a 20S core and a 19S regulator. The 20S core is composed of 4 rings of 28 non-identical subunits; 2 rings are composed of 7 alpha subunits and 2 rings are composed of 7 beta subunits. The 19S regulator is composed of a base, which contains 6 ATPase subunits and 2 non-ATPase subunits, and a lid, which contains up to 10 non-ATPase subunits. Proteasomes are distributed throughout eukaryotic cells at a high concentration and cleave peptides in an ATP/ubiquitin-dependent process in a non-lysosomal pathway. An essential function of a modified proteasome, the immunoproteasome, is the processing of class I MHC peptides. This gene encodes a non-ATPase subunit of the 19S regulator. Three transcript variants encoding two different isoforms have been found for this gene. [provided by RefSeq, May 2012] (NCBI Entrez Gene Database, 5715)

Genes (2):
- HNF1A (HNF1 homeobox A)
- PSMD9 (proteasome 26S subunit, non-ATPase 9)
